Organism: Mus musculus
Source: MSigDB 2026.2.Mm, Mammalian Phenotype Ontology

Members (9):
Grem1, Ctnnbip1, Itga8, Ret, Sall1, Gdnf, Ilk, Lrp4, Gfra1

Gene list: MP_ABNORMAL_URETERIC_BUD_INVASION
any anomaly in the process in which the ureteric bud grows into the metanephric mesenchyme, and contributes to the formation of the metanephros
Exact source: MP:0010983
